Organism: Homo sapiens
Source: Orphanet rare diseases and associated genes

Associated genes (3):
- KRT1 (keratin 1): disease-causing germline mutation(s) (gain of function), PMID:16439967
- KRT16 (keratin 16): candidate gene tested, PMID:8595410
- KRT9 (keratin 9): disease-causing germline mutation(s), PMID:12192490 PMID:12072061 PMID:23397986

Disease: Epidermolytic palmoplantar keratoderma
A rare, non-syndromic, hereditary palmoplantar keratoderma characterized by diffuse, yellowish, thick hyperkeratosis of the palms and soles with a sharp demarcation at the volar border and an erythematous margin, and the epidermolytic pattern of changes on the skin biopsy, including perinuclear vacuolization, granular degeneration of keratinocytes in the spinous and granular layer, and tonofilament aggregates. Painful fissures and hyperhidrosis are frequently associated.
Identifier: ORPHA:2199
Parent terms: is a Autosomal dominant isolated diffuse palmoplantar keratoderma
